# autosomal recessive spinocerebellar ataxia 8

Organism: Xenopus laevis
Source: Alliance of Genome Resources disease annotations
Evidence codes: IEA electronic annotation

An autosomal recessive cerebellar ataxia characterized by slowly progressive neurodegeneration resulting in gait ataxia and other cerebellar signs, spasticity, secondary musculoskeletal abnormalities, and ocular movement anomalies that has material basis in homozygous or compound heterozygous mutation in SYNE1 on chromosome 6q25.2.

Associated genes (2):
- syne1.S (spectrin repeat containing, nuclear envelope 1 S homeolog): implicated via orthology, IEA based on SYNE1 (Hsa)
- syne1.L (spectrin repeat containing, nuclear envelope 1 L homeolog): implicated via orthology, IEA based on SYNE1 (Hsa)

Identifier: DOID:0111618
Synonyms: Arca1; autosomal recessive ataxia, Beauce type; Autosomal Recessive Cerebellar Ataxia Type 1; recessive ataxia of Beauce; SCAR8; SYNE1-related autosomal recessive cerebellar ataxia
Parent terms: is a autosomal recessive cerebellar ataxia
